Organism: Mus musculus
Source: Rat Genome Database Pathway Ontology annotations
Evidence codes: IEA electronic annotation; IMP mutant phenotype; ISO sequence orthology

Genes annotated directly (33):
- Cd14 (CD14 antigen): IEA from KEGG; ISO PMID:22119168
- Irak1 (interleukin-1 receptor-associated kinase 1): IEA from KEGG; ISO PMID:21235323
- Irak2 (interleukin-1 receptor-associated kinase 2): ISO PMID:21235323
- Irak3 (interleukin-1 receptor-associated kinase 3): IMP PMID:28954388
- Irak4 (interleukin-1 receptor-associated kinase 4): IEA from KEGG; ISO PMID:21235323
- Irf3 (interferon regulatory factor 3): IEA from KEGG; ISO PMID:21235323
- Lbp (lipopolysaccharide binding protein): IEA from KEGG; ISO PMID:22119168
- Ly96 (lymphocyte antigen 96): IEA from KEGG; ISO PMID:21741580; ISO PMID:22119168
- Map3k7 (mitogen-activated protein kinase kinase kinase 7): IEA from KEGG; ISO PMID:21235323
- Myd88 (myeloid differentiation primary response gene 88): IEA from KEGG; ISO PMID:21235323
- Ripk1 (receptor (TNFRSF)-interacting serine-threonine kinase 1): IEA from KEGG; ISO PMID:21235323
- Tab1 (TGF-beta activated kinase 1/MAP3K7 binding protein 1): IEA from KEGG; ISO PMID:20940366
- Tab2 (TGF-beta activated kinase 1/MAP3K7 binding protein 2): IEA from KEGG; ISO PMID:20940366
- Tab3 (TGF-beta activated kinase 1/MAP3K7 binding protein 3): ISO PMID:20940366
- Tbk1 (TANK-binding kinase 1): IEA from KEGG; ISO PMID:21235323
- Ticam1 (TIR domain containing adaptor molecule 1): IEA from KEGG; ISO PMID:21235323
- Ticam2 (TIR domain containing adaptor molecule 2): IEA from KEGG; ISO PMID:21235323
- Tirap (toll-interleukin 1 receptor (TIR) domain-containing adaptor protein): IEA from KEGG; ISO PMID:21235323
- Tlr1: IEA from KEGG; ISO PMID:16973131; ISO PMID:21235323
- Tlr2: IEA from KEGG; ISO PMID:16973131; ISO PMID:18353287; 1 more
- Tlr3: IEA from KEGG; ISO PMID:16973131; ISO PMID:21235323
- Tlr4: IEA from KEGG; ISO PMID:16973131; ISO PMID:21235323; 1 more
- Tlr5: IEA from KEGG; ISO PMID:16973131; ISO PMID:21235323
- Tlr6: IEA from KEGG; ISO PMID:16973131; ISO PMID:18353287; 1 more
- Tlr7: IEA from KEGG; ISO PMID:21235323
- Tlr8: IEA from KEGG; ISO PMID:21235323
- Tlr9: IEA from KEGG; ISO PMID:16973131; ISO PMID:21235323
- Tradd (TNFRSF1A-associated via death domain): ISO PMID:21235323
- Traf3 (TNF receptor-associated factor 3): IEA from KEGG; ISO PMID:21235323
- Traf6 (TNF receptor-associated factor 6): IEA from KEGG; ISO PMID:21235323
- Ube2n (ubiquitin-conjugating enzyme E2N): ISO PMID:21235323
- Ube2v1 (ubiquitin-conjugating enzyme E2 variant 1): ISO PMID:21235323
- Unc93b1 (unc-93 homolog B1, TLR signaling regulator): ISO PMID:21235323

Genes annotated directly: IEA from KEGG (75):
Akt1, Akt2, Akt3, Casp8, Ccl3, Ccl4, Ccl5, Cd40, Cd80, Cd86, Chuk, Ctsk, Cxcl10, Cxcl11, Cxcl9, Fadd, Fos, Ifna1, Ifna11, Ifna12, Ifna13, Ifna14, Ifna15, Ifna2, Ifna4,
Ifna5, Ifna6, Ifna7, Ifna9, Ifnab, Ifnar1, Ifnar2, Ifnb1, Ikbkb, Ikbke, Ikbkg, Il12a, Il12b, Il1b, Il6, Irf5, Irf7, Jun, Map2k1, Map2k2, Map2k3, Map2k4, Map2k6, Map2k7, Map3k8,
Mapk1, Mapk10, Mapk11, Mapk12, Mapk13, Mapk14, Mapk3, Mapk8, Mapk9, Nfkb1, Nfkbia, Pik3ca, Pik3cb, Pik3cd, Pik3cg, Pik3r1, Pik3r2, Pik3r3, Pik3r5, Rac1, Rela, Spp1, Stat1, Tnf, Tollip

Pathway: Toll-like receptor signaling pathway
Toll-like receptors represent a large and the better understood family of pattern recognition receptors that sense an array of exogenous structures, and recent evidence shows they can also recognize defective endogenous molecules. The intracellular signaling cascades they set in motion lead to the expression of inflammatory mediators.
Identifier: PW:0000814
Parent terms: is a pattern recognition receptor mediated signaling pathway
